THRAP3 (Homo sapiens): relations recorded in MSigDB transcription factor motif sets

THRAP3 has its expression controlled by ATF2; MAZ; PAX4; SF1; ZIC1; ZIC3.